# voltage-gated chloride channel activity

Organism: Candida tropicalis MYA-3404
Source: Gene Ontology annotations
Aspect: molecular function
Evidence codes: IEA electronic annotation

Enables the transmembrane transfer of a chloride ion by a voltage-gated channel. A voltage-gated channel is a channel whose open state is dependent on the voltage across the membrane in which it is embedded.

Genes annotated directly (3):
- CTRG_02313 (uncharacterized protein): enables, IEA
- GEF2 (Gef2p): enables, IEA
- CTRG_02741 (uncharacterized protein): enables, IEA

Identifier: GO:0005247
Synonyms: voltage gated chloride channel activity; voltage-dependent chloride channel activity
Parent terms: is a chloride channel activity; is a voltage-gated monoatomic anion channel activity
